PU.1 20513432 ChIP-Seq MACROPHAGES Mouse
Mus musculus, Enrichr library ChEA 2022

Study: PMID:20513432
Set type: target genes near binding peaks of a transcription factor in ChIP experiments
Resource: https://maayanlab.cloud/chea3/

Genes (1509):
Adipor1, Cyth4, Atf1, Ret, Cln8, Adamtsl5, Mbd6, Smcr8, Asah1, Trappc9, Ift122, Cpsf6, Copz1, Sbno2, Gbgt1, Vamp4, Ptms, Nudt8, Fnip2, Hdac10, Ache, Fbln5, Rnf41, Arhgap25, Ppan,
Ece2, Sipa1l2, Arhgap12, Dusp1, Lta, Cbr1, Casp9, Cideb, Semg1, Cep68, Trim17, Fosl2, Zc3h14, Cuedc2, Lgals7, Tmem150a, Pus7l, Atg4d, Dcaf12, Plcl1, Ostf1, Ccdc88a, Ehbp1, Scgb3a1, Ptprc,
Dcaf15, Mdfic, Btc, Mctp1, Nbn, Fndc1, Clstn1, Tmem222, Ptprcap, Exoc6, Pan2, Sctr, Cflar, Efemp2, Gcc2, Mpz, Col10a1, Asb3, Pdhb, Lcp2, Tnnc1, Aldh2, Gadd45a, Lrrc46, Men1,
Gosr1, Stat2, Cct4, Xpo1, Tagln2, Phgr1, Egfr, Pecam1, Camk4, Efhd1, Stk38, Ttc33, Synj2bp, Btn2a2, Gpr3, Cdca7l, Chst4, Fbxo42, Prcp, Shmt1, Rangap1, Mad2l1bp, Vezf1, Gas2l1, Cct7,
Phf7, Got1l1, Hspa13, Dnmt3b, Paqr6, Trappc5, Aip, Patl1, Hk1, Maff, Basp1, Rasl10a, Pex7, Alox12, Ublcp1, Mpv17, Bub1b, Zpbp, Pcgf2, Casr, Myc, Mtpap, Lefty2, Golph3, Gpr84,
Fbxo48, Bbs7, Ano6, Dok3, Asxl1, Ctns, Psap, Kdm2a, Rps6kl1, Hpgds, Epcam, Hnrnph1, Dnajc15, Pkd2l1, Hoxb1, Palld, Tnrc6b, Smarcc2, Gfra4, Haus8, Pgpep1l, Alpl, Tmem14c, Vps26a, Shc4,
Trpv2, Nfe2, Cd68, Cndp1, Bid, Ankrd52, Lmna, Il10, Abcb8, Dhrs3, Pofut2, Cept1, Lgals9, Lemd2, Sipa1, Plekhh1, Kif12, Gnaq, Slc61a1, Flcn, Tuba1b, Stx12, Cnp, Nxf1, Banf2,
Parn, Hivep3, Fam131b, Nsun3, Ndufv1, Chchd6, Cyp26c1, Ivns1abp, Vwa3a, Cpt1b, Hrc, Tbxas1, Lta4h, Gdi2, Cd63, Ppp2r3c, Ppia, Ccin, Zscan12, Rps15, Acly, Ppp1r14d, Prr5, Cyb5r3, Cpd,
Coro6, Pla2g3, Slc4a9, Apeh, Crygn, Ppm1e, Ccl7, Cxcr6, Nckipsd, Ebag9, Ahnak, Coro1b, Nrarp, Anxa2, Hap1, Gabarapl1, Ccdc92, Usp48, Rab11a, Casp8ap2, Anp32e, Tatdn3, Slc36a2, Klf9, Neu2,
Mtrf1l, Slc38a2, Nfyb, Kcnj9, Gcgr, Pcolce, Apobec4, Tor1b, Bcan, Tusc1, Ncf4, Gpm6b, Ccl2, Stau1, Tsr1, Gpx4, Arb2a, Abcb6, Lrch1, Ltf, Ndufa7, Rpl37, Tnfrsf1a, Anxa6, Sell,
Fgf11, Camta2, Tns3, Slc25a10, Mybbp1a, Ipcef1, Stat5a, Med31, Gpt, Gfi1, Ogdh, Kcnab3, Prrt3, Ggct, Cpsf4l, Itm2c, Ccdc89, Rpe, Phospho1, Enpp4, Hkdc1, Mapk8ip1, Rnf2, C1d, Hsp90b1,
Spag5, Nkx2-3, Tuft1, Lpar6, Inpp5b, Eif2b2, Aldh1b1, Commd5, Plxna4, B4galt3, Atg2a, Galnt10, Srp68, Sesn2, Arl4d, Pla2g10, Pmp22, Gjc3, Myo1a, Cntnap1, Ugt1a9, Shd, Phf12, Rab44, Trappc4,
Smarcd1, Frmd8, Wee1, Stat6, Ildr2, Crtc2, Pfkm, Pigb, Clasp1, Abtb1, Dclre1a, Phf2, Tarm1, Siglec1, Tubd1, Tbrg4, Stat1, Slc38a1, Rnf187, Gphb5, Elavl1, Usp25, Cd28, Otud3, Yaf2,
Pik3ip1, Qpct, Pim3, Rhou, Nap1l1, Rtn4rl1, Pam, Coro2a, Stxbp1, Npas2, Mdn1, Kcnk10, Pi15, Cox6b2, Trim8, Hoxa9, Aarsd1, Ppa1, Xaf1, Ppwd1, Mink1, Kpna3, Efna2, Med26, Fscn2,
Cggbp1, Tcirg1, Pole2, Prom1, Sgcg, Sap30l, Slc16a3, Lrrc24, Srrm2, Spsb1, Larp4b, Plcd3, Lrrc15, Ccdc38, Slpi, Agpat3, Mmp28, Evi2b, Eif4e2, Vasn, Adam21, Hdac4, Ptk2b, Metrnl, Camp,
Tfam, Nr3c1, Plekha1, Spata22, Otx2, Ampd2, Eeig1, Sox13, Fgd2, Cacybp, Lrp5, Gna14, Cdx1, Gng7, Mlana, Map6d1, Gpr179, Phf23, Cmya5, Il3, Entpd1, Pon2, Cwc25, Atxn10, Txn2,
Mib1, Sdcbp, Fcer1g, Zbtb1, Muc4, Pigl, Rb1, Rab3il1, Cox10, Pcbp2, Peli1, Rpl3l, Azgp1, Galnt6, Cav2, Fdxr, Thoc5, Ppp2ca, Glis2, Foxp3, Eml3, Daxx, Ssr1, Tsfm, Tnrc18,
Ankrd13b, Cimip2b, Ugt1a1, Nav1, Gps2, Itga5, Elmod3, Prrt4, Vps53, Lypla1, Rtp2, Hormad1, Gsdma, Lman2l, Fam174a, Unc5a, Gpr137, Tex11, Mxi1, Rrp1, Poldip2, Tdrd9, Wdr74, Lrp12, Muc20,
Dhrs11, Ndst1, Ugp2, Ephb3, Josd1, Abcg4, Tnfsf13, Stim2, Insl3, Lims1, Sag, Vsig8, Il6st, Rasgrp2, Hnf1a, Eif4enif1, Luc7l, Myadm, Trub2, Cyb561, Krt19, Kif1a, Ikzf1, Calu, Dnd1,
Bspry, Sh3pxd2b, Gxylt1, Slc39a11, Rnf17, Ppm1m, Tbl3, Mrpl33, Xtbd1, Cbfa2t3, Sdf2, Fbll1, Bbs9, Clmn, Dazap2, Coq2, Ypel2, Nup155, Naga, Dclre1c, Ube2h, Rpl36al, Rmnd5b, Oplah, Anks3,
Dnajb9, Otop3, Cnrip1, Pxk, Adamts4, Aldh3b1, Col23a1, Rad54b, Eif3b, Vegfa, Atf3, Ttc19, Zbtb2, Tnfaip3, Rhob, Phf14, Stk11, Wasf2, Cnih4, Slc16a13, Bcl11a, Dcaf7, Fars2, Xab2, Snx11,
Spred2, Parvb, Slc16a11, Gnpda1, Ndufa6, Rpia, Kat5, Pdrg1, Gas2l2, Slc1a2, F12, Rnf135, Ctsk, Ehd1, Slc12a5, Ephb4, Klhl23, Tnfaip8, Traf3, Soat1, Ggt1, Tuba1c, Rspo4, Serpinb2, Sh3bp1,
Dek, Sulf2, Ipp, Dab2, Adora1, Mrps10, Slc1a4, Lhx9, Timeless, Smpd4, Il31, Dhx40, Dse, Pdpk1, Wbp2, Cdh15, Pfdn5, Zap70, Tm4sf5, Irf4, Senp3, Nsf, Rapgef6, Slc6a4, Aldoc,
Csrp1, Ddx56, Mfsd6l, Fbp2, Smtnl1, Tmem71, Rph3al, Pla2g2f, Mgat5, Abca2, Mapk7, Kng1, Gipc3, Pex19, Ptger4, Ints8, Atad2, Krt80, Alpk2, Icam2, Cebpz, Nqo2, Polm, Zfat, Glis3,
Wnt9a, Pole, Pla2g6, Nfyc, Dnajb6, Ddx52, Asgr2, F10, Mrpl28, Rbmxl2, Ppp1r2, Rfc1, Myb, Snx9, Cd7, Ankrd13d, Tnip3, Tmem41a, Pck1, Lima1, Lingo3, Ankrd33b, Suox, Col27a1, Slc30a7,
Cox6a1, Actr2, Rcc2, Amz2, Lct, Enc1, Insig1, Tmem11, Slc25a19, Dhx33, Puf60, Tle3, Nsg1, Rab37, Snx8, Map3k3, Fpgs, Micall1, Ccm2, Itpkb, Hsbp1l1, Reg4, Trim62, Rac3, Acyp2,
Wipf2, Adrm1, Dbnl, Sgsm3, Arhgdia, Inpp5d, Tfpi2, Usp7, Rad54l, Abcf2, Cdk5rap3, Acbd3, Med23, Scpep1, Mms19, Nhlh1, Map3k12, Srd5a2, Ggta1, Tnfsfm13, Tex14, Cd93, Pigm, Hspa14, Nuak2,
Epm2aip1, Vps28, Abtb2, Aloxe3, Plxnd1, Sh3bp5l, Pacs1, Fxyd2, Als2cl, Capn7, P4ha1, Pcsk7, Polr3a, Naglu, Eif1ad, Dvl2, Tjp3, Exd2, Irak3, Ccnd3, Ercc4, Nr4a3, Rfx8, Xdh, Hsp90ab1,
Rnf130, Dtnbp1, Slamf9, Nags, P4ha2, Slc25a42, Ccl3, Snx15, Pah, Sh2d2a, Papolg, Phf19, Zhx1, Dhrs7b, Neurl4, Nf1, Slc25a38, Necap1, Itgb2, Mrm1, Tmem106a, Tbc1d2, Igfl3, Ppil1, Arhgap26,
Mdk, Flywch2, Cacna1s, Zp3, Socs3, Wdr24, Nfkbil1, Rbm44, Scnm1, Dapk3, Aamp, Rock2, Rock1, Oit3, Dlgap4, Klb, Col18a1, Smagp, Ddr1, Pla2g2a, Tet1, Qtgal, Entpd7, Lgals1, Pgam1,
Rab17, Scai, Kctd17, Naa25, Mrps24, Mtdh, Map2k2, Pde6h, Spsb4, Nprl3, Slc25a45, Tppp, Mogs, Cdr2l, Arl2, Tmem44, Gss, Nprl2, Plekhg1, Clec10a, Sorl1, Tab1, Crk, Bcl11b, Klhdc9,
Sumo3, Agpat5, Evi2a, Nos2, Tyro3, Slc22a17, Aurkb, Ube2g1, Mrpl55, SI, Amt, Blk, Kif5b, Cdk5r1, Mtmr11, Soat2, Bphl, Cerk, Rpf2, Nmnat1, Samd9l, Ube2w, Tulp4, Tbc1d5, F5,
Unc45b, Cabin1, Smug1, Inpp4a, Lag3, Spag9, Il12b, Myh9, Zfp91, Dock5, Qrfpr, Calcrl, Siral2, Derl1, Tram1, Fancm, Pld1, Vps37c, Dpy30, Uggt2, Chst10, Ap2b1, Gnrh1, Atn1, Klhl38,
Anxa1, Pbx2, Slc25a32, Dusp12, Maea, Ifi211, Mrpl21, Gprc5c, Calcb, Mthfd1l, Asf1a, Ppp2r5e, Xirp1, Plek, Galnt5, B4galt7, Znrf3, Dusp7, Slc46a2, Degs1, Kcnj6, Hvcn1, Elane, Mttp, Plec,
Creg2, Rhebl1, Ext1, Phactr1, Ubb, Wdr70, Scarf1, Rps14, Pias3, Kif1b, Sntb1, Atp13a2, Cops3, Cpeb4, Gamt, Dram1, Slc25a44, Slc25a17, Top1mt, Actb, Osm, Lyrm2, Kcnk7, Ciz1, Rbbp7,
Psmb3, Dpp3, Jph4, Prpsap2, Pirb, Nisch, Drg2, Rpl8, Rps20, Fn1, Timm22, Lox, Atp13a3, Tmem126b, Mcts2, Twf1, Arf1, Elovl3, Nf2, Dnttip1, Hmg20b, Asxl2, Rnf125, Gas7, Armc9,
Ap1b1, Tmem115, Trim37, Tpt1, Atp1a4, Slain1, Ogfrl1, Spag7, Prpf8, Eid3, Cldn11, Tmprss11e, Pafah1b1, Gjc2, Rbbp4, Vps41, Prdm4, Med22, Rsbn1, Stub1, Ddx4, Trim16, Ccl4, Taf2, Zbtb25,
Lyst, Scn8a, Pitpnm1, Mpv17l2, Mad2l2, Snx22, Rnd1, Etv6, Snapc5, Rpl23, Chic2, Lalba, Fkbpl, Pes1, Mrps23, Rps27a, Slco3a1, Ptges3, Fev, Sf3b4, Hoxb9, Mcat, Ddx17, Epha10, Cyp4b1,
Phldb3, Jmjd7, Sf1, Itsn1, Popdc2, Abhd15, Kcnh4, Tmc8, Mettl1, Cdk9, Slc36a3, Tmem88, Wdr18, Osbp, Slc35e3, Mpp7, Ptrh2, Rad21, Shc2, Gdpd1, Ankrd40, Klf10, Nlrp3, Ldlrap1, Serpinb10,
Myo1g, Tspan31, Tspan15, Pram1, Rpusd1, Zc3h3, Tekt3, Cd300c, Rpl31, Polh, Fkbp10, Bcas3, Tgfbi, Gzmm, Tmem144, Rab14, Sp1, Baiap2, Cd164, Agap2, Hk3, Tcf4, Pef1, Esyt2, Fcrl5,
Med24, Crygd, Ccdc141, Nsmaf, Zzef1, Slc48a1, Ykt6, Gna11, C1ql1, C2cd2l, Dhrs7, Cd47, Aldh1l2, Cxxc5, Tns1, Fam167a, Cdh24, Akap7, Prm2, Vti1b, Kcne2, Dnajc17, Mlst8, Vwa5b2, Fsip1,
Per1, Adck5, Trim41, Rxrb, Tekt5, Tpcn1, Atp6v1g2, Ksr1, Ncald, Pnpt1, Cmas, Nol7, Ifrd2, Mmd2, Psme4, Keap1, Sh2d3c, Rel, Gprin1, Dnaja4, Pcsk4, Ngef, Myl6, Malt1, Dapk1,
Plekho2, Tmem64, Nfam1, Lilrb4a, Mef2a, Myl6b, Trim11, Id2, Rnasek, Ddx47, Setd7, Dlgap2, Rhbdd3, Rrp12, Krr1, Golm1, Ctdsp1, Rnf25, Pdc, Gnb2, Crbn, Dgat1, Ifih1, Kdm6b, Mrps12,
Ggnbp2, Traf7, Rab1b, Sstr4, Ift70b, Bglap, Fam53a, Rgs19, Slc29a2, Batf3, Tcn2, Hdac7, Tex2, Map3k8, Rexo1, Egr2, Tmem17, Atf6, Fut4, Dscc1, Ubxn1, Eif4a1, Pttg1, Camk2n2, Hes7,
Ank1, Csnk1e, Lypd2, Arhgef15, Rbms2, Map2k3, Tmem74, Uqcr10, Ddx23, Kcnmb4, Akirin1, Wiz, Fbxo5, Phf21b, Fance, Klhdc2, Msmp, Ms4a7, Ndrg1, Fnta, Fancd2, Rtn4, Rin1, Tnn, Ctrb1,
Psmb6, Ndufa11, Nnmt, Ube2b, Cbfa2t2, Pkd1, Proz, Mtmr3, Papln, Ttpa, Adap2, Ascc2, Wfdc8, Atp6v1h, Mrpl22, Adamtsl4, Zfr2, Mfap3, Sack1a, Tnxb, Il20, Fxr2, Acta2, Ptpn1, Rundc3a,
Pias1, Ikzf3, Ehf, Ip6k3, Txnrd3, Zfp3, Gapdh, Brdt, Spatc1, Ift20, Nvl, Traf6, Lyn, Myh7b, Gja10, Wnt2b, Brip1, Serpinb5, Mif4gd, Syt14, B3gnt2, Cntf, Setd6, Ube2o, Tspo,
Pex13, Cd302, Dio3, Uqcrfs1, Tnip2, Hmgxb3, Cdkn3, Pgd, Mdm2, Tmem53, Psca, Ppox, Ufc1, Tnip1, Gpbar1, Gtpbp1, Ube2e2, Sst, Slc25a25, Rab36, Alkbh5, Actr6, Pcsk1, Ppil3, Slc32a1,
Plekhg6, Trappc10, Nipbl, Grin3b, Slc25a28, Bhlhe23, Fbxl20, Cd80, Rimbp3, Pola2, Trak1, Slc20a1, Hhex, Nod2, Kcnk4, Ube2n, Elmo2, G0s2, Epas1, Spryd3, Il31ra, Celf5, Acsm3, Mrps5, Chst3,
Gdf11, Spink13, Chd3, Trip11, Fbxw10, Helb, Timp2, Ythdf1, Rffl, Scp2, Adck2, Ppil2, Atp2b1, Churc1, Nenf, Islr2, Stac3, Tob2, Crat, Lrsam1, Ankfy1, Patz1, Fibp, Pfkp, Cdc6,
Adora2b, Chka, Lrrc3, Trex2, Inpp5k, Ppp1r14b, Nid1, Csad, Rd3, Fkbp5, Fntb, Irf5, Ptprh, Dennd2c, Crygc, Nherf1, Med11, Sh3gl3, Pgam2, Zbtb40, Acmsd, Spns3, Slc25a3, Spata7, Slc35e4,
Atf7, Prtn3, Myg1, Snrnp27, Spag1, Pgk2, Nlrp5, Lrp4, Usp21, Arrdc5, Vim, Prkar1a, Slc25a24, Oxr1, Nckap1l, Rpain, Ptges2, Scamp4, Riok3, Arih1, Abr, Chia1, Dusp28, Naa35, Ap4e1,
Eno3, Myo18a, Tbc1d8, Xkr7, Cd300lg, S100a14, Fcrlb, Sec61g, Ripk1, Lrp1, Gdf3, Dcaf8, Ptpn6, Itgb7, Cd300a, Crlf3, Fabp12, Hexim2, Pigyl, Dpf2, Mrps18a, Tmcc3, Cyp1b1, Prkcz, Sparc,
Abhd3, Prss23, Pcdhgc4, Lax1, Lonp1, Krt26, Ap1s3, Pla2g2e, Gspt1, M6pr, Fabp9, Psmc5, Nufip2, Esco1, Minpp1, Nubp1, Cmtm6, Zmynd8, Dpy19l4, Dag1, Spint4, Ccdc80, Gcc1, Mrpl45, Thra,
Fancl, Tgoln2, Pfn1, Rufy4, Zdhhc20, Stat4, Pja2, Csrnp1, Nsmce1, Fmnl1, Ccl1, Diablo, Osbpl1a, Cul9, Tbc1d22a, Tbc1d9b, Pfdn2, St6gal1, Pm20d1, Mis12, Ankle2, Rasa2, Itln1, Ampd3, Bcdin3d,
Crb1, Casp12, Prmt2, Mc1r, Abcd2, Mrpl12, Snrnp25, Gcnt1, Abca1, Pdzd9, Osbpl11, Hlx, Plcb3, Dnm3, Lhx1, Atp8b3, Fbxw11, Snrpc, Rdh10, Nod1, Sec61a1, Apoa1, Slc4a11, Tacr2, Gls2,
Sp140, Trib1, Tmem202, Map3k14, Akap10, Fbrsl1, Usf1, Glcci1, Chchd5, Inhbb, Bcs1l, Tmem120a, Pik3r6, Aldh3a2, Decr2, Lmo1, Fcf1, Prr15l, Zbed4, Arid3a, Stk36, Chrnb2, Cd36, Pip5kl1, Rhbdf2,
Mbd2, Csnk1g3, Dynll1, Trps1, Atf4, Zfp62, Fmnl2, Gga1, Cdc42se2, Supt4a, Utp6, Eny2, Shisa5, Rnf149, Casq1, Bcl2l11, Ager, Prss41, Tuba1a, Lypd3, Tmed10, Gstk1, Prkaca, Ppil6, Gtpbp4,
Aire, Tmbim6, Agbl5, Cpox, Rnasel, Sltm, Fgfbp3, Fchsd1, Srebf2, Il17re, Rgs9, Rab33b, Tmem184b, Racgap1, Serpini1, Erich1, Pdia4, Htr2b, Pik3r5, Col1a1, Tmem102, Stoml2, Atp6v0d2, Tmem215, Map3k11,
Actrt2, Manbal, Kif14, Sirt7, Tubb2a, Slc22a15, Nr1h3, Snx32, Rnaseh2c, Rpn1, Hmx3, Aftph, Lcn2, Fstl3, Lamc1, Klhdc1, Shpk, Frmd6, Mnt, Ehbp1l1, Tmx2, Mdh1, Heatr6, Slc35a3, Pprc1,
Kdelr2, Fcrla, Prrx1, Syt2, Unc5c, Nmd3, Atad5, Eif3h, Aspn
